Organism: Homo sapiens
Source: ChEA3, ARCHS4 co-expression library
Content: the 300 genes whose expression follows the factor's most closely across public RNA-seq samples

Co-expressed genes (300):
IGKV3-34 UBTFL8 ARF4P4 OR4X1 ATP5MGP5 IGLVVII-41-1 KRTAP15-1 CRYZP2 STK36 DUX4L29 KRTAP9-10P OR10D5P ZNF853 HSPA12A TMC2 MTND2P6 RNF113B FAM184B VN1R28P NEU4 BET1P1 SPHKAP HMGB3P26 CYS1 NFKBID
DUX4L47 ATG9A EIF5A2 TNR NEUROD6 GSX1 FA2H PCDHA13 APOD BEST3 BEND7P1 CTLA4 NEK4 KRT18P24 BCL6 NEK6 MYT1 MORF4L1P4 ZHX3 GADD45A GPR75 SCD5 RPRD1B OR2AH1P SULT1C5P
MELTF EPN2 F8 IFNG KCNG4 GSTA7P FAM78B TLE1P1 KRT8P33 EIF4A2P5 HNRNPLL VN1R71P MAMLD1 CST3 ZNF90P1 NF1P11 IGLCOR22-2 CEP131 MAGEB6B RNF186 UXT TMEM125 OOSP1P1 KRT18P58 RFPL4AP1
RBPJL TSPYL6 POLN SLC7A5P1 PPRC1 MTND2P18 OR13J1 SLC22A17 POMT2 CYCSP43 GALE PDZD2 VCAN H2AC10P ZNF462 FBXO47 VCPKMT GNMT OR4C11 DEFB136 RPL7P38 CES5AP1 SAPCD2 POLR1A BMP7
GPR37L1 HSPA2 DPF2 RPSAP40 PRSS3 FN3K TRIM50 SLC6A11 DUX4L21 KRT18P63 SERPINI2 NDP TSPYL4 RBMXL3 KTI12 CHRNA5 SMOC1 CAMKV IL21 KCNQ2 ATF1 PRSS1 BNIP3P19 ERP27 OR2H5P
MORF4L2P1 SFXN3 ARF1P2 CORO7-PAM16 RAB40C ENDOG CELSR3 NF1P10 RPAP1 ALG13 RGPD5 ASIC1 ZNF747 AIF1L PRSS3P2 DPRXP5 PRR25 IL17RB DCAF13P2 TRBV10-2 MSANTD4 KLK15 TTLL11 KRT39 KRT18P20
FXYD6 RPL7L1P9 NFXL1 ARHGEF37 ABCB8 XRCC6P3 MAJIN TIMM10B KRT18P19 GAL3ST3 SH3GL3 CROCCP1 RAMP1 CXADRP1 ZNRF2P2 PRSS30P NLGN3 POLR2A OFD1P2Y SPICE1 RCC2P7 CTTNBP2 PLXNB3 OR7E89P DUX4L27
DZIP1L SPRY3 IQCN DUX4L9 FOXO3B TIA1 AQP12A DUX4L50 TRIM47 FRG2KP SETD6 NOS1 OR4C3 IGKV1OR10-1 SLC18B1 NKAIN4 TRAV2 PTF1A GADD45B HDAC3 CEL MIGA2 NEU2 RAB11AP2 GPX5
EIF2B5 CEACAM20 KCNH8 TBCB PATE4 ZNF483 ZNF668 LHFPL3 OMG EIF4H GATM AQP12B EIF4ENIF1 XYLT1 DSCAM KCNQ3 TMEM130 CA10 ZNF671 PRPF6 PRR20C IGSF21 ODAD3 MBLAC1 PARP6
CCL27 GRAMD4P6 HES5 ANKMY1 BCAN PRR20A PRR20B PRR20D PRR20E ZSCAN23 MGAT1 ADAM21P1 OR4A6P TUSC1 ZC3H12B CDR1 CYCSP27 SLC39A10 CELP ZNF727 ADAM21 TSPYL3 DIPK1C SLC68A2P RPL36P19
EPHA8 IMP4 USP24P1 ARX FTLP17 FES PAN2 TNK2 ACTBP7 ARL5AP1 GRM1 TMEM235 DHRS4L1 LCE4A POMT1 CTRL BBOX1 ELOBP3 RPGRIP1L SYF2P2 TMEM229A GPR101 CARS1P1 REG3G TCF7L2
TRMT1 FOS MLF2 RASA4DP S100B CPA1 CLPS SPATA22 EXOC8 TTC39A RIOK1 RAB42 PABPC1P12 HMX1 SPDYE21 LRRC14 ADAM1B PRKXP1 BRIX1P1 IQCB1 ZNF683 DUX4L20 DUX4L22 DUX4L23 DUX4L24

Transcription factor: OVOL3 (ovo like zinc finger 3)
